Organism: Drosophila melanogaster
Source: Alliance of Genome Resources curated wild-type expression

Genes expressed here (20):
- amon (amontillado): (second instar larval stage, northern) PMID:10436051; (first instar larval stage, northern) PMID:10436051
- ato (atonal): (third instar larval stage, RNA in situ) PMID:10774724; (third instar larval stage, in situ reporter) PMID:10774724
- CCAP (Crustacean cardioactive peptide): (third instar larval stage, in situ reporter) PMID:23784845
- ChAT (Choline acetyltransferase): (larval stage, in situ reporter) PMID:18803813
- Crz (Corazonin): (third instar larval stage, in situ reporter) PMID:23784845
- Dr (Drop): (embryonic stage 13, immunohistochemistry) PMID:16929521; (embryonic stage 12, immunohistochemistry) PMID:16929521; 5 more
- eEF2 (eukaryotic translation elongation factor 2): (wandering third instar larval stage, in situ reporter) PMID:19633663
- fuss (fussel): (third instar larval stage, RNA in situ) PMID:22879948
- Gr43a (Gustatory receptor 43a): (third instar larval stage, in situ reporter) PMID:23850280
- Lk (Leucokinin): (third instar larval stage, in situ reporter) PMID:19941006; (third instar larval stage, immunohistochemistry) PMID:19941006
- nemy (no extended memory): (third instar larval stage, RNA in situ) PMID:19064935; (third instar larval stage, in situ reporter) PMID:19064935
- NPF (neuropeptide F): (third instar larval stage, in situ reporter) PMID:12848939; (early third instar larval stage, in situ reporter) PMID:12848939
- Poxn (Pox neuro): (second instar larval stage, in situ reporter) PMID:31285267; (third instar larval stage, in situ reporter) PMID:31285267; 2 more
- Proc (Proctolin): (third instar larval stage, immunohistochemistry) PMID:14750150; (third instar larval stage, RNA in situ) PMID:14750150
- Rx (Retinal Homeobox): (late third instar larval stage, immunohistochemistry) PMID:27455861
- sNPF (short neuropeptide F precursor): (third instar larval stage, RNA in situ) PMID:15385546
- Tdc2 (Tyrosine decarboxylase 2): (third instar larval stage, in situ reporter) PMID:24752702
- Tk (Tachykinin): (second instar larval stage, immunohistochemistry) PMID:10801863; (third instar larval stage, immunohistochemistry) PMID:10801863
- TkR99D (Tachykinin-like receptor at 99D): (third instar larval stage, immunohistochemistry) PMID:16193493
- VGlut (Vesicular glutamate transporter): (larval stage, in situ reporter) PMID:18803813

Further genes annotated to more specific terms (288):
5-HT2A, ab, Abi, ac, Acf, acj6, Actbeta, AdoR, Alk, amn, anox, aop, ap, Apc2, apolpp, arm, ase, asp, AstA, Atg1, bbg, bdl, betaTub56D, bi, br,
brk, brp, bsh, bun, CadN, Calr, Cam, Cdk1, CG14434, CG33090, chinmo, Chrac-16, clu, cno, corto, Cph, cpo, ct, Ctps, CycB, CycE, D, DAAM, dac, dally,
dap, daw, Ddc, Delta, Dg, Dgkepsilon, dimm, DIP-epsilon, dlg1, Dll, Dmtn, dnc, dock, dome, dpn, dpp, drl, dup, Dys, E(Pc), E(spl)m5-HLH, E(spl)m8-HLH, E(spl)mgamma-HLH, Eaat1, Eaat2,
Eb1, eEF1alpha1, Egfr, eIF3b, elav, Ent2, erm, esg, ex, ey, Fas2, Fas3, fj, Fkbp14, Fmr1, FMRFa, for, fra, fru, Fs(2)Ket, ft, futsch, fz, Gat, gce,
gcm, gcm2, Gdh, geminin, Gli, glob1, GLS, gogo, Gprk2, grh, Gug, H, hbs, Hey, Hs2st, Hs6st, Hsepi, hth, hts, Idgf1, Idgf2, Idgf3, Idgf4, Ilp1, Ilp2,
Ilp3, Ilp5, insc, Jheh2, Kap3, klg, klu, Kr, Kr-h1, Krn, l(1)sc, l(3)mbt, lama, lft, Lgr3, Lim3, lin-52, lncRNA:CR42862, lncRNA:Hsromega, mars, Mef2, Met, mGluR, miple1, mir-124,
mir-252, Mmp2, mnb, Mocs1, Moe, moody, mthl10, mthl8, Myo31DF, N, nab, nerfin-1, NetB, neur, Nf1, NijA, Nna1, Nop56, not, Nrg, Nrt, nrv2, Ntan1, Oamb, Octbeta1R,
Octbeta3R, ogre, Optix, Patj, Phm, pk, Pka-C1, Pka-C3, ple, pnt, polo, pros, Prosap, prt, Psn, Ptp69D, Pura, Rab1, Rab10, Rab11, Rab14, Rab18, Rab19, Rab2, Rab21,
Rab26, Rab27, Rab3, Rab30, Rab35, Rab39, Rab4, Rab5, Rab6, Rab7, Rab8, Rab9, RabX1, RabX4, RabX6, RapGAP1, RecQ4, repo, RfC4, rho, rho-5, RhoGAP100F, Rich, robo1, robo2,
robo3, RPA3, RpL10Ab, RpL30, rst, run, salm, sbb, sca, scb, scrib, scro, scrt, sdk, sfl, Sh, shg, sinu, sli, slp1, slp2, Snr1, so, SoxN, spi,
Sps1, sqh, Stat92E, stg, Su(H), su(Hw), swm, Tab2, tau, TBPH, Ten-m, Tet, TfAP-2, tld, tll, tnc, tok, Tom, toy, Treh, trn, ttk, tutl, twit, TyrR,
TyrRII, upd1, vari, Vdup1, vkg, vn, Vsx1, vvl, wech, woc, wor, X11L, zld

Structure: larval protocerebrum
Protocerebrum of the embryo/larva.
Identifier: FBbt:00001925
Synonyms: embryonic/larval protocerebrum
Parent terms: is a larval neuromere; is a protocerebrum; part of larval supraesophageal zone
Child terms with annotated genes: embryonic/larval optic lobe (226); embryonic/larval mushroom body (83); cell body rind of larval protocerebrum (10); larval inferior protocerebrum (3); larval superior protocerebrum (2)
